Organism: Canis lupus familiaris
Source: Gene Ontology annotations
Aspect: biological process
Evidence codes: IEA electronic annotation

Genes annotated directly (3):
- CD200 (CD200 molecule): involved in, IEA
- FERMT1 (FERM domain containing kindlin 1): involved in, IEA
- SERPINF2 (serpin family F member 2): involved in, IEA

Further genes annotated to more specific terms (2):
ATP6AP2 LUM

GO term: positive regulation of transforming growth factor beta production
Any process that activates or increases the frequency, rate, or extent of production of transforming growth factor-beta.
Identifier: GO:0071636
Synonyms: positive regulation of TGF-B production; positive regulation of TGF-beta production; positive regulation of TGFB production; positive regulation of TGFbeta production; positive regulation of transforming growth factor-beta production
Parent terms: is a positive regulation of cytokine production; is a regulation of transforming growth factor beta production
Regulates: positively regulates transforming growth factor beta production
Child terms with annotated genes: positive regulation of transforming growth factor beta1 production (2)
